# epidermolytic hyperkeratosis

Organism: Rattus norvegicus
Source: Alliance of Genome Resources disease annotations
Evidence codes: IEA electronic annotation

An ichthyosis that is characterized by generalized erythema, skin blisters and skin fragility, manifested at birth.

Associated genes (3):
- Jup (junction plakoglobin): implicated via orthology, IEA based on Jup (Mmu)
- Krt10 (keratin 10): implicated via orthology, IEA based on KRT10 (Hsa); IEA based on KRT10 (Hsa), Krt10 (Mmu)
- Krt1 (keratin 1): implicated via orthology, IEA based on KRT1 (Hsa); IEA based on KRT1 (Hsa), Krt1 (Mmu)

Identifier: DOID:4603
Synonyms: BCIE; BIE; bullous congenital ichthyosiform erythroderma; bullous erythroderma ichthyosiforme; bullous erythroderma ichthyosiformis congenita of Brocq; bullous ichthyosiform erythroderma
Parent terms: is a ichthyosis; is a Genetic Skin Diseases
Child terms with annotated genes: epidermolytic hyperkeratosis 1 (1); epidermolytic hyperkeratosis 2 (1)
